# U0124

Organism: Homo sapiens
Source: Probes & Drugs

Targets (4):
- ALDH1A1 (aldehyde dehydrogenase 1 family member A1): biochemical pActivity 5.15
- FFP: biochemical pActivity 4.05
- HPGD (15-hydroxyprostaglandin dehydrogenase): biochemical pActivity 4.5
- MAPT (microtubule associated protein tau): biochemical pActivity 4.68
